GO term: basement membrane
Species: Rattus norvegicus
Database: Gene Ontology annotations
Description: A collagen-containing extracellular matrix consisting of a thin layer of dense material found in various animal tissues interposed between the cells and the adjacent connective tissue. It consists of the basal lamina plus an associated layer of reticulin fibers.
Identifier: GO:0005604
Parent terms: is a extracellular matrix
Child terms with annotated genes: solid phase of basement membrane (67); gel phase of basement membrane (3)
Aspect: cellular component
Evidence codes: IBA biological aspect of ancestor; IDA direct assay; IEA electronic annotation; ISO sequence orthology; ISS sequence or structural similarity; TAS traceable author statement

Genes annotated directly (35):
- Acta2 (actin alpha 2, smooth muscle): located in, IDA PMID:30476341
- Agrn (agrin): is active in, IBA | located in, IDA PMID:15711988; ISS; ISO
- Alb (albumin): located in, IDA PMID:1723977
- Amtn (amelotin): is active in, IBA | located in, IDA PMID:16787391; IEA; ISO
- Anxa2 (annexin A2): located in, IEA
- Cd151 (CD151 molecule (Raph blood group)): located in, ISO | part of, IEA
- Col17a1 (collagen type XVII alpha 1 chain): located in, IEA
- Col6a1 (collagen type VI alpha 1 chain): is active in, IBA; IEA; ISO
- Colq (collagen like tail subunit of asymmetric acetylcholinesterase): located in, TAS PMID:12684510
- Cst3 (cystatin C): located in, IDA PMID:15872057
- Efemp1 (EGF-like fibulin extracellular matrix protein 1): located in, IDA PMID:18803302; IEA
- Egflam (EGF-like, fibronectin type III and laminin G domains): is active in, IBA | located in, ISO
- Fgf9 (fibroblast growth factor 9): located in, IDA PMID:17494997
- Fn1 (fibronectin 1): located in, IDA PMID:14656002; IEA; ISO
- Gsto1 (glutathione S-transferase omega 1): located in, IDA PMID:11311527
- Itgb1 (integrin subunit beta 1): located in, IDA PMID:18596883; IDA PMID:9202984
- Lama2 (laminin subunit alpha 2): located in, IDA PMID:11271373; IEA; ISO
- Lama5 (laminin subunit alpha 5): is active in, IBA; ISO | located in, IEA; ISO
- Loxl1 (lysyl oxidase-like 1): located in, IDA PMID:22382377
- Loxl2 (lysyl oxidase-like 2): located in, IDA PMID:21835952; IEA
- Nphs1 (NPHS1 adhesion molecule, nephrin): located in, IDA PMID:21876538
- Ntn1 (netrin 1): is active in, IBA | located in, ISO
- P3h1 (prolyl 3-hydroxylase 1): located in, IDA PMID:10455179
- P3h2 (prolyl 3-hydroxylase 2): located in, ISS; IEA; ISO
- Ptn (pleiotrophin): located in, IDA PMID:9990431
- Rpsa (ribosomal protein SA): located in, IDA PMID:11553521
- Serpinf1 (serpin family F member 1): located in, IDA PMID:15616035
- Smc3 (structural maintenance of chromosomes 3): located in, TAS (part of cortex of kidney) PMID:8621634; IDA PMID:9015313
- Sparc (secreted protein acidic and cysteine rich): located in, IEA
- Tf (transferrin): located in, IDA PMID:1723977
- Tgfb2 (transforming growth factor, beta 2): located in, IDA PMID:16479080
- Tgfbi (transforming growth factor, beta induced): located in, IDA PMID:12911551
- Timp1 (TIMP metallopeptidase inhibitor 1): located in, IDA PMID:9579471; IEA; ISO
- Vegfa (vascular endothelial growth factor A): located in, IDA PMID:11940521
- Vtn (vitronectin): located in, IDA PMID:11728964

Genes annotated directly: located in, IEA; ISO (32):
- Amelx (amelogenin, X-linked)
- Col18a1 (collagen type XVIII alpha 1 chain)
- Col28a1 (collagen type XXVIII alpha 1 chain)
- Col4a1 (collagen type IV alpha 1 chain)
- Col4a2 (collagen type IV alpha 2 chain)
- Col4a3 (collagen type IV alpha 3 chain)
- Col4a4 (collagen type IV alpha 4 chain)
- Col4a5 (collagen type IV alpha 5 chain)
- Col4a6 (collagen type IV alpha 6 chain)
- Efemp2 (EGF-like fibulin extracellular matrix protein 2)
- Fbn1 (fibrillin 1)
- Fras1 (Fraser extracellular matrix complex subunit 1)
- Frem1 (Fras1 related extracellular matrix 1)
- Frem2 (FRAS1 related extracellular matrix 2)
- Hmcn1 (hemicentin 1)
- Hmcn2 (hemicentin 2)
- Hspg2 (heparan sulfate proteoglycan 2)
- Lamb1 (laminin subunit beta 1)
- Lamb2 (laminin subunit beta 2)
- Lamb3 (laminin subunit beta 3)
- Lamc2 (laminin subunit gamma 2)
- Lamc3 (laminin subunit gamma 3)
- Megf9 (multiple EGF-like-domains 9)
- Nid1 (nidogen 1)
- Ntn4 (netrin 4)
- Papln (papilin, proteoglycan-like sulfated glycoprotein)
- Pxdn (peroxidasin)
- Rell2 (RELT-like 2)
- Smoc1 (SPARC related modular calcium binding 1)
- Thbs2 (thrombospondin 2)
- Tinag (tubulointerstitial nephritis antigen)
- Vwa1 (von Willebrand factor A domain containing 1)

Genes annotated directly: located in, ISO (28):
Acan, Ache, Adamts1, Ang, Cask, Col2a1, Col5a1, Dlg1, Efna5, Egfl6, Entpd1, Entpd2, Fbln1, Frem3, Itga6, Itgb4, Matn2, Mmrn2, Npnt, Runx1, Spn, Thbs4, Timp2, Timp3, Tnc,
Ush2a, Vwa2, Vwc2

Genes annotated directly: is active in, IBA | located in, IEA; ISO (10):
Lamc1, Col7a1, Dag1, Smoc2, Col15a1, Ccdc80, Lama3, Nid2, Lama4, Lama1

Genes annotated directly: is active in, IBA (5):
Col22a1 Col9a3 Megf8 Ntn3 Ntn5

Further genes annotated to more specific terms (29):
- Igfbpl1 (insulin-like growth factor binding protein-like 1)
- Thsd4 (thrombospondin type 1 domain containing 4)
- Cilp (cartilage intermediate layer protein)
- Creld1 (CRELD disulfide isomerase 1)
- Cilp2 (cartilage intermediate layer protein 2)
- Rspo3 (R-spondin 3)
- Aebp1 (AE binding protein 1)
- Fbln7 (fibulin 7)
- Fbn2 (fibrillin 2)
- Igfbp7 (insulin-like growth factor binding protein 7)
- Ltbp3 (latent transforming growth factor beta binding protein 3)
- Coch (cochlin)
- Pcolce (procollagen C-endopeptidase enhancer)
- Nell1 (neural EGFL like 1)
- Ecm1 (extracellular matrix protein 1)
- Pmp22 (peripheral myelin protein 22)
- Bmper (BMP-binding endothelial regulator)
- Fbln2 (fibulin 2)
- Postn (periostin)
- Matn4 (matrilin 4)
- Rspo2 (R-spondin 2)
- Oit3 (oncoprotein induced transcript 3)
- Mmrn1 (multimerin 1)
- Pcolce2 (procollagen C-endopeptidase enhancer 2)
- Col19a1 (collagen type XIX alpha 1 chain)
- Ltbp4 (latent transforming growth factor beta binding protein 4)
- Rspo4 (R-spondin 4)
- Matn3 (matrilin 3)
- Rspo1 (R-spondin 1)
